increased number of Rad52 foci at rDNA replication pause sites
Schizosaccharomyces pombe, PomBase single-locus phenotype annotations

A cell phenotype observed in the vegetative growth phase of the life cycle in which the number of DNA replication pause sites in ribosomal DNA at which the protein Rad52 (also called Rad22) accumulates is greater than normal.

Identifier: FYPO:0004820
Synonyms: increased number of Rad22 foci at rDNA replication fork barrier; increased number of Rad22 foci at rDNA replication pause sites; increased number of Rad52 foci at rDNA replication pause sites during vegetative growth
Parent terms: is a increased number of Rad52 foci during vegetative growth

Genes whose perturbation gives this phenotype (1):
- dcr1 (dicer): dcr1delta (deletion, Chromatin immunoprecipitation experiment) PMID:25417108
